Organism: Xenopus laevis
Source: Xenbase phenotype annotations

Genes whose perturbation gives this phenotype (2):
- evi5.L (ecotropic viral integration site 5 L homeolog): morpholino injection PMID:36605717
- evi5.S (ecotropic viral integration site 5 S homeolog): morpholino injection PMID:36605717

Phenotype: decreased cell population proliferation in blastema
A decreased occurrence of cell population proliferation in blastema.
Identifier: XPO:0138877
